# immune

Organism: Homo sapiens
Source: Harmonizome dataset Phosphosite Textmining Biological Term Annotations
Set type: biological term
Association: protein-biological term associations by occurrence of biological term in abstracts of publications describing phosphosite on protein
Measurement: association by text-mining

Genes (224):
ABL1, ADAM15, ADD1, AGER, AICDA, AKT1, ALOX5, ANP32B, ANXA1, APOBEC3G, APP, ATF2, ATM, BAD, BCL10, BCL2, BCL2L11, BIRC5, BLNK, BRAF, BTK, C3, CAMK4, CARD11, CBLB,
CCND1, CCR5, CD163L1, CD1D, CD200R1, CD247, CD300LB, CD300LF, CD3E, CD3G, CD74, CDC25A, CDK1, CDK2, CEACAM1, CFL1, CHEK1, CHN2, CHUK, CIITA, CLEC12B, CORO1A, CREB1, CREM, CRK,
CRKL, CSF1R, CTLA4, CTTN, CYBA, CYSLTR1, DAPK1, DAXX, DEF6, DNM1L, DPYSL2, EIF4EBP1, ERBB3, ETS2, F3, FADD, FBXL2, FCGR2A, FCGR2B, FCGR2C, FCRL4, FCRL6, FES, FYN, G3BP1,
GAB2, GRB2, GSK3B, H2AX, H3C1, HAS2, HCLS1, HSH2D, HSP90AB1, ICAM3, IFI16, IFIH1, IKBKB, IKBKE, IKBKG, IKZF1, IL33R, IL6ST, ILF3, INSR, IRAK1, IRF3, IRF4, IRF5, IRF7,
ITGA4, ITGB2, ITPR1, JAK1, JAK2, JAK3, JUNB, KLF10, KRT8, LCK, LCP1, LCP2, LIMK1, LIMK2, LPIN1, LY96, LYN, MAF, MAP2K1, MAP3K5, MAP3K7, MAP4K1, MAPK1, MAPK14, MAPK3,
MAPK8, MAPK9, MAPKAPK2, MEF2C, MERTK, MYD88, MYH9, MYL12B, NBN, NFATC1, NFATC2, NFATC3, NFATC4, NFKB2, NFKBIA, NFKBIB, NLRC4, NR3C1, NR4A1, OSBPL9, OTUB1, PAK3, PDE4A, PEAR1, PGRMC1,
PHB1, PHB2, PIAS1, PIK3CG, PIK3R1, PLCG1, PLCG2, PLD2, POLR2A, PPP1R9A, PRDX1, PRKAA1, PRKAA2, PRKCA, PRKCB, PRKCD, PRKCQ, PRKD1, PRKD2, PTK2, PTK2B, PTPN6, PTPN7, RAF1, RAG1,
RB1, RCSD1, RELA, RGS10, RIGI, RIN1, RIPK2, RPS3, RPS6, RPS6KA3, RPS6KA5, RPS6KB1, SAMHD1, SFPQ, SH3BP2, SIGLEC10, SIKE1, SKAP1, SKAP2, SLAMF1, SMAD2, SMC1A, SPN, SRC, STAT1,
STAT2, STAT3, STAT4, STAT5A, STAT6, SWAP70, SYK, SYN1, TAB1, TAL1, TIRAP, TLR3, TLR8, TNFAIP3, TOM1L1, TP53, TP53BP1, TRAF1, TRAF4, TRPV1, TRPV4, VAMP2, VAV1, ZAP70
